Organism: Homo sapiens
Source: Enrichr library BioPlex 2017
Set type: proteins that physically interact with the named protein or belong to its complex
Resource: http://bioplex.hms.harvard.edu/

Genes (10):
- ELP4 (elongator acetyltransferase complex subunit 4)
- ELP5 (elongator acetyltransferase complex subunit 5)
- GATD1 (glutamine amidotransferase class 1 domain containing 1)
- KLHL15 (kelch like family member 15)
- LAMP1 (lysosome associated membrane protein 1)
- LYPD4 (LY6/PLAUR domain containing 4)
- PIPOX (pipecolic acid and sarcosine oxidase)
- ZBTB2 (zinc finger and BTB domain containing 2)
- ZBTB25 (zinc finger and BTB domain containing 25)
- ZNF639 (zinc finger protein 639)

Set: C3orf75
